Organism: Saccharomyces cerevisiae S288C
Source: Saccharomyces Genome Database phenotype annotations

Genes whose perturbation gives this phenotype (1):
- KAP123 (karyopherin KAP123): null, classical genetics, delay in exit from mitosis, based on a longer delay in Clb2p degradation relative to wt in nocodazol PMID:19761543

Phenotype: mitotic cell cycle: delayed (benomyl)
Parent terms: is a mitotic cell cycle: delayed
